apical protein localization (GO:0045176)
Danio rerio, FishEnrichr library GO Biological Process GeneRIF Predicted zscore

Set type: genes predicted for the term from their co-expression with genes already linked to it

Genes (76):
- abrab (actin binding Rho activating protein b)
- anln (anillin, actin binding protein)
- aspm (assembly factor for spindle microtubules)
- cad (carbamoyl-phosphate synthetase 2, aspartate transcarbamylase, and dihydroorotase)
- cdc14aa (cell division cycle 14Aa)
- cdh1 (cadherin 1, type 1, E-cadherin (epithelial))
- cep290 (centrosomal protein 290)
- chd8 (chromodomain helicase DNA binding protein 8)
- chrna6 (cholinergic receptor, nicotinic, alpha 6)
- clcn2b (chloride voltage-gated channel 2b)
- crb1 (crumbs cell polarity complex component 1)
- crb2a (crumbs cell polarity complex component 2a)
- csrp1a (cysteine and glycine rich protein 1a)
- ctnna1 (catenin alpha 1)
- disc1 (DISC1 scaffold protein)
- egfra (epidermal growth factor receptor a (erythroblastic leukemia viral (v-erb-b) oncogene homolog, avian))
- elovl4b (ELOVL fatty acid elongase 4b)
- epas1b (endothelial PAS domain protein 1b)
- fgfr1a (fibroblast growth factor receptor 1a)
- fscn2b (fascin actin-bundling protein 2, retinal b)
- gas2l3 (growth arrest specific 2 like 3)
- gatd3l (glutamine amidotransferase class 1 domain containing 3, like)
- hs3st3l (heparan sulfate (glucosamine) 3-O-sulfotransferase 3-like)
- hspg2 (heparan sulfate proteoglycan 2)
- ifih1 (interferon induced with helicase C domain 1)
- igf1ra (insulin like growth factor 1a receptor)
- il6st (interleukin 6 cytokine family signal transduce)
- ippk (inositol-pentakisphosphate 2-kinase)
- irag2 (inositol 1,4,5-triphosphate receptor associated 2)
- itgb8 (integrin subunit beta 8)
- kat6a (lysine acetyltransferase 6A)
- klf2a (KLF transcription factor 2a)
- ldb2a (LIM domain binding 2a)
- llgl1 (LLGL scribble cell polarity complex component 1)
- lrp2a (low density lipoprotein receptor-related protein 2a)
- lrp5 (low density lipoprotein receptor-related protein 5)
- macf1a (microtubule actin crosslinking factor 1a)
- marchf8 (membrane-associated ring finger (C3HC4) 8)
- micall2b (mical-like 2b)
- mul2 (mitochondrial E3 ubiquitin protein ligase 2)
- myog (myogenin)
- ndrg1b (N-myc downstream regulated 1b)
- nfe2l2b (nfe2 like bZIP transcription factor 2b)
- ninl (ninein-like)
- nrl (neural retina leucine zipper)
- opn1lw1 (opsin 1 (cone pigments), long-wave-sensitive, 1)
- opn4.1 (opsin 4.1)
- pak4 (p21 protein (Cdc42/Rac)-activated kinase 4)
- pals1a (protein associated with LIN7 1, MAGUK p55 family member a)
- pcdh15a (protocadherin-related 15a)
- pde6c (phosphodiesterase 6C, cGMP-specific, cone, alpha prime)
- pdlim5a (PDZ and LIM domain 5a)
- pi4kaa (phosphatidylinositol 4-kinase, catalytic, alpha a)
- plxnb2a.1 (plexin b2a, tandem duplicate 1)
- prdm5 (PR domain containing 5)
- prnpa (prion protein a (Kanno blood group))
- prpf8 (pre-mRNA processing factor 8)
- rab6a (RAB6A, member RAS oncogene family)
- rbp3 (retinol binding protein 3)
- rho (rhodopsin)
- rhol (rhodopsin, like)
- six7 (SIX homeobox 7)
- slc16a3b (solute carrier family 16 member 3b)
- slc6a9 (solute carrier family 6 member 9)
- smad7 (SMAD family member 7)
- sox19b (SRY-box transcription factor 19b)
- stat3 (signal transducer and activator of transcription 3 (acute-phase response factor))
- stra6 (signaling receptor and transporter of retinol STRA6)
- tnpo2a (transportin 2a)
- tp53bp2b (tumor protein p53 binding protein, 2b)
- unc119a1 (unc-119 lipid binding chaperone a1)
- urb2 (URB2 ribosome biogenesis homolog)
- vax2 (ventral anterior homeobox 2)
- vclb (vinculin b)
- vps39 (VPS39 subunit of HOPS complex)
- zdhhc16a (zDHHC palmitoyltransferase 16a)
